# hypoparathyroidism-retardation-dysmorphism syndrome

Organism: Mus musculus
Source: Alliance of Genome Resources disease annotations
Evidence codes: IEA electronic annotation

A syndrome characterized by permanent parathyroid hormone (PTH) deficiency, hypocalcemia, hyperphosphatemia, facial anomalies, and psychomotor retardation that has material basis in homozygous or compound heterozygous mutation in the TBCE gene on chromosome 1q42.3.

Associated genes (2):
- Tbce (tubulin-specific chaperone E): implicated via orthology, IEA based on TBCE (Hsa), Tbce (Dme)
- Gata3 (GATA binding protein 3): implicated via orthology, IEA based on gata3 (Dre)

Identifier: DOID:0060348
Synonyms: congenital hypoparathyroidism associated with dysmorphism, growth retardation, and developmental delay; HRDS; HRD syndrome; Hypoparathyroidism with short stature, mental retardation, and seizures; Sanjad-Sakati syndrome
Parent terms: is a autosomal recessive disease; is a intellectual disability; is a hypoparathyroidism; is a visual epilepsy; is a syndrome; is a osteochondrodysplasia; is a Growth Disorders; is a Multiple Abnormalities
